Organism: Mus musculus
Source: DIANA-TarBase v9

Targets supported by HITS-CLIP (1):
- S100a10 (S100 calcium binding protein A10 (calpactin))

microRNA: mmu-miR-6945-3p
